Organism: Homo sapiens
Source: Alliance of Genome Resources disease annotations
Evidence codes: IAGP association of genotype and phenotype; IEA electronic annotation

Associated genes (1):
- TULP1 (TUB like protein 1): implicated, IAGP | implicated via orthology, IEA based on Tulp1 (Mmu)

Disease: retinitis pigmentosa 14
A retinitis pigmentosa that has material basis in mutation in the TULP1 gene on chromosome 6p21.
Identifier: DOID:0110381
Synonyms: retinitis pigmentosa, juvenile, TULP1-related; RP14
Parent terms: is a autosomal recessive disease; is a retinitis pigmentosa
